SLC27A1 (Homo sapiens): relations recorded in MSigDB transcription factor motif sets

SLC27A1 has its expression controlled by FOXO4; SP1.